hoxd3
Homo sapiens, Harmonizome dataset GeneRIF Biological Term Annotations

homeobox D3. This gene belongs to the homeobox family of genes. The homeobox genes encode a highly conserved family of transcription factors that play an important role in morphogenesis in all multicellular organisms. Mammals possess four similar homeobox gene clusters, HOXA, HOXB, HOXC and HOXD, located on different chromosomes, consisting of 9 to 11 genes arranged in tandem. This gene is one of several homeobox HOXD genes located at 2q31-2q37 chromosome regions. Deletions that removed the entire HOXD gene cluster or 5' end of this cluster have been associated with severe limb and genital abnormalities. The protein encoded by this gene may play a role in the regulation of cell adhesion processes. [provided by RefSeq, Jul 2008] (NCBI Entrez Gene Database, 3232)

Set type: biological term
Association: gene-biological term associations from literature-supported statements describing functions of genes
Measurement: association by literature curation

Genes (6):
- HOXB3 (homeobox B3)
- HOXD3 (homeobox D3)
- BMP7 (bone morphogenetic protein 7)
- PITX2 (paired like homeodomain 2)
- KMT2A (lysine methyltransferase 2A)
- HOXA3 (homeobox A3)
